Organism: Caenorhabditis elegans
Source: WormEnrichr library GO Biological Process AutoRIF
Set type: genes linked to the term through PubMed papers that mention both

Genes (15):
- air-2 (Aurora/IPL1-related protein kinase 2)
- ani-1 (Anillin-like protein 1)
- ani-2 (Anillin-like protein 2)
- ani-3 (Anillin-like protein 3)
- bir-1 (Chromosomal passenger complex protein bir-1)
- bir-2 (Baculoviral IAP repeat-containing protein bir-2)
- cdc-25.1 (M-phase inducer phosphatase cdc-25.1)
- cyb-3 (G2/mitotic-specific cyclin-B3)
- mex-5 (Zinc finger protein mex-5)
- mex-6 (Zinc finger protein mex-6)
- nud-1 (Nuclear migration protein nudC)
- sep-1 (Separin homolog sep-1)
- spe-11 (Spermatocyte protein spe-11)
- tlk-1 (Protein kinase domain-containing protein;Serine/threonine-protein kinase tousled-like 1)
- zen-4 (Kinesin-like protein)

Set: regulation of mitotic cytokinesis (GO:1902412)
